sperm flagellum assembly
Xenopus laevis, Gene Ontology annotations

The assembly and organization of the sperm flagellum, the microtubule-based axoneme and associated structures that are part of a sperm flagellum (or cilium).

Identifier: GO:0120316
Parent terms: is a developmental process involved in reproduction; is a motile cilium assembly; part of spermatid development; part of flagellated sperm motility
Child terms with annotated genes: sperm axoneme assembly (2)
Aspect: biological process
Evidence codes: ISS sequence or structural similarity

Genes annotated directly (2):
- dnali1.S (dynein axonemal light intermediate chain 1 S homeolog): acts upstream of or within, ISS
- yif1b.L (Yip1 interacting factor homolog B, membrane trafficking protein L homeolog): acts upstream of or within, ISS

Further genes annotated to more specific terms (2):
cfap44.L, dnah12.L
